ganglioside biosynthetic process
Xenopus laevis, Gene Ontology annotations

The chemical reactions and pathways resulting in the formation of gangliosides that begins with the synthesis of a tetrasaccharide core Gal-beta-1,3-GalNAc-beta-1,4-Gal-beta-1,4-Glc-ceramide. This core can be further elongated with the sequential addition of various carbohydrate units including the addition of one or more sialic acid residues.

Identifier: GO:0001574
Synonyms: ganglio-series glycosphingolipid biosynthesis; ganglioside anabolism; ganglioside biosynthesis; ganglioside formation; ganglioside synthesis
Parent terms: is a ganglioside metabolic process; is a glycosphingolipid biosynthetic process; is a ceramide biosynthetic process
Aspect: biological process
Evidence codes: IDA direct assay; IEA electronic annotation

Genes annotated directly (1):
- st8sia1.L (ST8 alpha-N-acetyl-neuraminide alpha-2,8-sialyltransferase 1 L homeolog): acts upstream of or within, IDA PMID:17333390

Genes annotated directly: acts upstream of or within, IEA (6):
st3gal1.L, st3gal1.S, st3gal2.L, st3gal2.S, st3gal8.L, st3gal8.S
